Organism: Rattus norvegicus
Source: Gene Ontology annotations
Aspect: cellular component
Evidence codes: IBA biological aspect of ancestor; IDA direct assay; IEA electronic annotation; ISO sequence orthology

Genes annotated directly (4):
- Casp8 (caspase 8): part of, IDA PMID:16493077; IBA; IEA; ISO
- Cflar (CASP8 and FADD-like apoptosis regulator): part of, IDA PMID:16493077; IBA
- Fadd (Fas associated via death domain): part of, IDA PMID:16493077; IBA; IEA; ISO
- Fas (Fas cell surface death receptor): part of, IDA PMID:16493077; IBA; IEA; ISO

GO term: CD95 death-inducing signaling complex
A protein complex formed upon binding of Fas/CD95/APO-1 to its ligand. The complex includes FADD/Mort1, procaspase-8/10 and c-FLIP in addition to the ligand-bound receptor.
Identifier: GO:0031265
Synonyms: CD95 death-inducing signalling complex; CD95 DISC; Fas death-inducing signaling complex
Parent terms: is a death-inducing signaling complex
